Disease: familial adenomatous polyposis 4
Species: Homo sapiens
Database: Rat Genome Database disease ontology annotations
Description: A familial adenomatous polyposis characterized by the development of multiple colonic adenomas in adulthood, often with progression to colorectal cancer and that has material basis in compound heterozygous mutation in the MSH3 gene on chromosome 5q11.
Identifier: DOID:0080412
Synonyms: FAP4; MSH3-RELATED ATTENUATED FAMILIAL ADENOMATOUS POLYPOSIS
Parent terms: is a familial adenomatous polyposis; is a autosomal recessive disease
Evidence codes: IAGP association of genotype and phenotype

Genes annotated directly (1):
- MSH3 (mutS homolog 3): IAGP from ClinVar; IAGP from OMIM; IAGP from ClinVar PMID:11470537; 6 more
